Set: SEPT7
Species: Homo sapiens
Database: Harmonizome dataset Pathway Commons Protein-Protein Interactions
Description: septin 7. This gene encodes a protein that is highly similar to the CDC10 protein of Saccharomyces cerevisiae. The protein also shares similarity with Diff 6 of Drosophila and with H5 of mouse. Each of these similar proteins, including the yeast CDC10, contains a GTP-binding motif. The yeast CDC10 protein is a structural component of the 10 nm filament which lies inside the cytoplasmic membrane and is essential for cytokinesis. This human protein functions in gliomagenesis and in the suppression of glioma cell growth, and it is required for the association of centromere-associated protein E with the kinetochore. Alternative splicing results in multiple transcript variants. Several related pseudogenes have been identified on chromosomes 5, 7, 9, 10, 11, 14, 17 and 19. [provided by RefSeq, Jul 2011] (NCBI Entrez Gene Database, 989)
Link: http://www.ncbi.nlm.nih.gov/gene/989
Set type: interacting protein
Association: protein-protein associations from low-throughput or high-throughput protein-protein interaction data
Measurement: association by data aggregation

Genes (1921):
AARS1, ABCE1, ABCF1, ABCF3, ABI1, ABO, ABR, ACACA, ACADVL, ACAP2, ACAT1, ACBD5, ACIN1, ACLY, ACO2, ACOT11, ACP1, ACSF2, ACSL3, ACSL4, ACSL5, ACSM3, ACSS2, ACTA2, ACTB,
ACTC1, ACTG1, ACTL6A, ACTN1, ACTN4, ACTR1A, ACTR2, ACTR3, ADAM10, ADAMTSL4, ADAP1, ADD1, ADD3, ADNP, ADRM1, AFDN, AFG2A, AFG2B, AGFG1, AGK, AGPS, AGR2, AHNAK, AIDA, AIMP1,
AIMP2, AIP, AK2, AKR7A2, AKT1, AKT1S1, ALDH18A1, ALDH1B1, ALDOA, ALDOC, ALYREF, ANAPC1, ANAPC7, ANKFY1, ANKHD1, ANKRD11, ANKRD17, ANLN, ANP32B, ANPEP, ANXA1, ANXA11, ANXA2, ANXA3, ANXA4,
ANXA5, ANXA6, ANXA7, ANXA9, AP1B1, AP1G1, AP1M2, AP1S1, AP2A1, AP2A2, AP2B1, AP2M1, AP2S1, AP3B1, AP3D1, AP3M1, AP3S1, APBB1IP, APEX1, API5, APOE, APOL2, APPL2, APRT, AQR,
ARAF, ARAP1, ARAP3, ARCN1, ARF1, ARF3, ARF4, ARF5, ARF6, ARFGEF1, ARFGEF2, ARFRP1, ARHGAP1, ARHGAP17, ARHGAP18, ARHGAP35, ARHGAP8, ARHGDIB, ARHGEF1, ARHGEF10L, ARHGEF2, ARHGEF26, ARHGEF7, ARID1A, ARL1,
ARL15, ARL2, ARL5A, ARL6IP1, ARL8A, ARL8B, ARPC3, ARPC4, ARRB1, ASAH1, ASNS, ASPH, ASPSCR1, ATAD3A, ATG3, ATG5, ATG7, ATM, ATP1A1, ATP5F1A, ATP5F1B, ATP5F1C, ATP5ME, ATP5PO, ATP6V0C,
ATP6V0D1, ATP6V1A, ATP6V1B2, ATP6V1C1, ATP6V1C2, ATP6V1D, ATP6V1E1, ATP6V1G1, ATP6V1H, ATR, ATRX, ATXN2L, AURKA, AURKB, AXIN1, B3GAT3, BABAM1, BABAM2, BAG6, BAIAP2, BASP1, BAZ1A, BAZ1B, BCAP29, BCAP31,
BCAS2, BCCIP, BCL7C, BCLAF1, BET1, BIN1, BLM, BLOC1S1, BLOC1S2, BLOC1S4, BLOC1S5, BLOC1S6, BLVRB, BNIP1, BOLA2, BPNT1, BRD8, BRIX1, BTAF1, BUB1, BUB1B, BUB3, BUD31, BYSL, BZW1,
BZW2, C11ORF48, C11orf58, C19orf53, C1QBP, CA4, CAB39, CACYBP, CAD, CADPS2, CALM1, CALR, CAND1, CANX, CAPG, CAPN1, CAPNS1, CAPRIN1, CAPZA1, CAPZA2, CAPZB, CASK, CASP10, CASP3, CAVIN1,
CBL, CBS, CBX3, CCAR1, CCDC22, CCDC50, CCNB1, CCND1, CCNT1, CCT2, CCT3, CCT4, CCT5, CCT6A, CCT7, CCT8, CD2AP, CD44, CD46, CD59, CD81, CD9, CDC16, CDC23, CDC27,
CDC42, CDC42BPB, CDC42BPG, CDC42EP2, CDC42EP3, CDC42EP5, CDC42SE2, CDC5L, CDC73, CDH1, CDIPT, CDK1, CDK11A, CDK12, CDK3, CDK4, CDK5, CDK9, CDKN2AIP, CELF1, CENPE, CENPV, CES2, CFL1, CHCHD3,
CHD1L, CHD3, CHD4, CHD7, CHD8, CHEK1, CHERP, CHMP1A, CHMP1B, CHMP2A, CHMP4B, CHMP5, CHMP6, CHP1, CHTF18, CIB1, CIRBP, CISD2, CKAP4, CKAP5, CLASP2, CLCN7, CLDN3, CLIC1, CLINT1,
CLN5, CLP1, CLPB, CLTA, CLTC, CLTCL1, CNBP, CNN2, CNOT1, CNOT9, CNP, CNPY3, CNTN1, COASY, COG1, COG3, COG4, COG5, COG6, COL17A1, COLGALT1, COMMD3, COMMD5, COPA, COPB1,
COPB2, COPE, COPG1, COPG2, COPS2, COPS3, COPS4, COPS5, COPS6, COPS7A, COPS7B, COPS8, COPZ1, CORO1C, COX5A, COX5B, COX6A1, COX6B1, COX6C, CPLX1, CPNE1, CPNE3, CPSF1, CPSF2, CPSF3,
CPSF4, CPSF7, CPT1A, CRYBG1, CSDE1, CSE1L, CSK, CSNK1A1, CSNK1D, CSNK2A2, CSNK2B, CST4, CSTF1, CSTF3, CTNNA1, CTNNB1, CTNND1, CTSA, CTSD, CTSH, CTTN, CUL1, CUL2, CUL3, CUL4A,
CUX1, CYC1, CYCS, CYFIP1, CYTH1, CYTH2, CYTH3, DAP3, DARS1, DAZAP1, DBN1, DBR1, DCTN1, DCTN2, DCTN3, DDOST, DDX1, DDX17, DDX18, DDX19A, DDX19B, DDX21, DDX23, DDX39A, DDX39B,
DDX3X, DDX41, DDX42, DDX46, DDX5, DDX56, DDX6, DECR1, DEPDC7, DGKK, DGKQ, DHX15, DHX16, DHX30, DHX36, DHX8, DHX9, DIAPH1, DIAPH3, DIDO1, DIMT1, DIRAS2, DIS3, DMAP1, DNAAF5,
DNAJA1, DNAJC13, DNAJC7, DNM1L, DNM2, DNMBP, DNMT1, DOCK1, DOCK2, DOCK5, DOCK6, DOP1B, DPF2, DPYSL2, DRG1, DSP, DST, DSTN, DTNBP1, DTYMK, DUSP23, DUSP3, DYNC1H1, DYNC1I2, DYNC1LI1,
DYNC1LI2, DYNLL1, DYNLRB1, EBNA1BP2, ECPAS, ECSIT, EDC4, EEF1A1, EEF1B2, EEF1D, EEF1E1, EEF2, EEFSEC, EFHD2, EFTUD2, EGFR, EHD1, EHD4, EHHADH, EIF2B1, EIF2B2, EIF2B3, EIF2B4, EIF2B5, EIF2D,
EIF2S1, EIF2S2, EIF2S3, EIF3A, EIF3B, EIF3C, EIF3D, EIF3E, EIF3F, EIF3G, EIF3H, EIF3I, EIF3K, EIF3L, EIF3M, EIF4A1, EIF4A3, EIF4B, EIF4E, EIF4G1, EIF4G2, EIF4H, EIF5B, ELAVL1, ELMO1,
ELMO3, EMD, EML4, ENAH, ENO1, EPB41, EPB41L2, EPB41L3, EPB41L5, EPCAM, EPHA2, EPHB2, EPN1, EPPK1, EPRS1, EPS15, EPS15L1, EPS8, EPS8L2, EPS8L3, ERAP1, ERBB3, ERBIN, ERGIC1, ERGIC2,
ERGIC3, ERLIN1, ERLIN2, ESD, ESYT1, ETF1, ETHE1, ETV6, EWSR1, EXOC1, EXOC2, EXOC3, EXOC4, EXOC5, EXOC6, EXOC7, EXOC8, EXOSC10, EXOSC4, EXOSC5, EXOSC6, EXPH5, EZR, FAM120A, FANCD2,
FANCI, FAR2, FARSB, FASN, FASTKD2, FBL, FBN2, FCSK, FDFT1, FEN1, FERMT1, FERMT3, FGD3, FGD4, FHOD1, FIG4, FIP1L1, FKBP4, FLII, FLNA, FLNB, FLNC, FLOT1, FMR1, FNBP1L,
FNTA, FNTB, FRMPD3, FSCN1, FUBP1, FUBP3, FUS, FXR1, FYTTD1, G3BP1, G3BP2, G6PD, GAA, GADD45GIP1, GALC, GALK1, GANAB, GAPDH, GAPVD1, GART, GATAD2A, GATAD2B, GBA1, GBE1, GBF1,
GCN1, GDI1, GDI2, GEMIN4, GET3, GET4, GFAP, GIGYF2, GLMN, GLRX3, GLYR1, GM2A, GMPS, GNA11, GNA14, GNAI1, GNAI2, GNAI3, GNAO1, GNAQ, GNAS, GNAZ, GNB1, GNB1L, GNB2,
GNE, GNPAT, GOLGA7, GOLIM4, GOLPH3, GOLPH3L, GOLT1B, GOPC, GOSR1, GOSR2, GP1BB, GPA33, GPM6A, GPN1, GPRC5A, GRB2, GRIPAP1, GRTP1, GSDME, GSK3B, GSPT1, GSTK1, GSTP1, GTF2B, GTF2I,
GTF3C1, GTF3C2, GTF3C3, GTF3C4, GTPBP1, GTPBP10, GTPBP4, GULP1, H1-10, H1-2, H1-3, H1-4, H1-5, H2BC13, H3-4, H4C6, HADHA, HADHB, HAUS1, HAUS3, HAX1, HBA2, HBE1, HBG1, HBG2,
HBS1L, HBZ, HCFC1, HDAC1, HDAC2, HDLBP, HEATR1, HELLS, HGS, HIP1, HIP1R, HIRA, HK2, HLA-A, HLA-B, HLA-C, HLA-H, HLTF, HMGA1, HMGB1, HMGB2, HNF4A, HNRNPA0, HNRNPA1, HNRNPA2B1,
HNRNPA3, HNRNPAB, HNRNPC, HNRNPD, HNRNPDL, HNRNPF, HNRNPH1, HNRNPH3, HNRNPK, HNRNPL, HNRNPM, HNRNPR, HNRNPU, HNRNPUL2, HOOK1, HOOK2, HP1BP3, HPSE, HSD17B10, HSD17B4, HSDL2, HSP90AA1, HSP90AB1, HSP90B1, HSPA12A,
HSPA1B, HSPA5, HSPA8, HSPA9, HSPB1, HSPD1, HSPE1, HTATSF1, HTT, HUWE1, IARS1, IFI16, IFIT5, IFRD1, IGF2BP1, IGF2BP2, IGF2R, IGHG1, IK, ILF2, ILF3, ILK, ILKAP, IMMT, INPPL1,
INTS1, INTS12, INTS13, INTS3, IPCEF1, IPO4, IPO5, IPO7, IPO9, IQGAP1, IQGAP2, IQGAP3, IRF9, IST1, ITGA2, ITGA3, ITGA4, ITGA5, ITGA6, ITGB1, ITGB4, ITPK1, ITSN2, JAK1, KCTD12,
KDM1A, KHDRBS1, KHSRP, KIDINS220, KIF11, KIF1A, KIF20B, KIF21A, KIF27, KIF2A, KIF2C, KIF4A, KIF5A, KIF5B, KIFBP, KIFC1, KLC1, KLC2, KLC4, KMT2D, KNTC1, KPNA1, KPNA2, KPNB1, KRAS,
KRT1, KRT10, KRT16, KRT18, KRT19, KRT2, KRT6A, KRT8, KRT9, KTI12, LAD1, LAMP1, LAMP2, LAMTOR3, LANCL1, LAP3, LARP1, LARP4, LARS1, LASP1, LBR, LDHA, LDHB, LDLRAP1, LEMD3,
LGALS1, LGALS3, LGALS4, LGMN, LGR5, LIG3, LIMS1, LIN7C, LLGL2, LMNA, LMNB1, LMO7, LONP1, LRBA, LRCH4, LRP10, LRPPRC, LRRC40, LRRC47, LRRC57, LRRC59, LRRFIP1, LRWD1, LSG1, LSM3,
LTN1, LUC7L2, LYN, LYPLA1, LYPLA2, MACF1, MACROD1, MACROH2A1, MAD1L1, MAD2L1, MAGED2, MAP1S, MAP2K2, MAP2K3, MAP2K4, MAP2K7, MAP4, MAP7, MAPK1, MAPK13, MAPK14, MAPK3, MAPK7, MAPK8, MAPK8IP3,
MAPKAPK2, MAPKAPK3, MAPRE1, MARCKS, MARCKSL1, MARK2, MARS1, MATR3, MBD3, MBNL1, MCM2, MCM3, MCM4, MCM5, MCM6, MCM7, MDH2, MDN1, MED1, MED4, MEMO1, METTL13, MGME1, MIF, MINPP1,
MLH1, MLKL, MOB1B, MOGS, MON2, MORF4L1, MORF4L2, MOSPD2, MRE11, MROH1, MRPL11, MRPL19, MRPL43, MRPS14, MRPS18B, MRPS18C, MRPS2, MRPS23, MRPS27, MRPS28, MRPS31, MRPS34, MRPS35, MRPS7, MRPS9,
MRTO4, MSH2, MSH6, MSN, MTA2, MTDH, MTHFD1, MTOR, MTREX, MVB12A, MVP, MX1, MYBBP1A, MYH10, MYH11, MYH14, MYH9, MYL12A, MYL12B, MYL4, MYL6, MYL6B, MYO15B, MYO18A, MYO1B,
MYO1C, MYO1D, MYO1E, MYO1F, MYO6, MYO7B, MYOF, NAA15, NAA38, NAAA, NACA, NACC1, NADSYN1, NAGLU, NAP1L1, NAP1L4, NAPA, NAPG, NAT10, NBN, NCAPD2, NCAPG, NCAPH, NCKAP1, NCOR1,
NCOR2, NCSTN, NDC80, NDUFA13, NDUFA2, NDUFA9, NDUFB10, NDUFB9, NDUFS1, NDUFS3, NDUFS5, NDUFV1, NEDD1, NEDD4, NEGR1, NEK6, NEK9, NELFB, NELFCD, NEU1, NF1, NF2, NFIC, NIBAN2, NIPBL,
NIPSNAP1, NIPSNAP2, NKIRAS2, NOA1, NOLC1, NONO, NOP53, NPM1, NPTN, NQO1, NR2C2, NR2F2, NR2F6, NRAS, NRBP1, NSDHL, NSF, NSMCE3, NSUN2, NSUN5, NTM, NTPCR, NUCLEOLIN, NUDC, NUDT21,
NUDT4, NUF2, NUP153, NUP155, NUP188, NUP205, NUP210, NUP214, NUP37, NUP50, NUP93, NUSAP1, OLA1, OPCML, ORC2, ORC3, OSBP, OSBPL10, OSBPL11, OSBPL3, OSBPL8, OXSR1, PABPC1, PABPC4, PABPN1,
PACSIN2, PAFAH1B3, PAICS, PAK1, PAK4, PARP1, PARP4, PARVA, PARVB, PAXIP1, PBRM1, PCBP1, PCBP2, PCF11, PCM1, PCMT1, PCNA, PCTP, PCYOX1, PDCD10, PDCD4, PDCD6, PDCD6IP, PDHA1, PDIA3,
PDLIM7, PDS5A, PDS5B, PDXK, PDZD8, PELP1, PES1, PFDN2, PFKFB2, PFKL, PFKM, PFKP, PFN1, PGAM1, PGAM5, PHACTR4, PHB1, PHB2, PHF5A, PHGDH, PHLDA2, PHLDA3, PHLDB1, PI4KA, PICALM,
PICK1, PIGS, PIK3C2B, PIK3R1, PIK3R2, PIK3R4, PIN1, PIP, PIP4K2C, PITPNA, PITPNB, PITPNM1, PKM, PKN2, PKP3, PLA2G4A, PLA2G4B, PLAA, PLCB3, PLCD3, PLEC, PLEK2, PLEKHA1, PLEKHA2, PLEKHA5,
PLEKHA7, PLEKHF2, PLEKHG3, PLEKHH1, PLIN3, PLK1, PLLP, PLOD3, PLP1, PLRG1, PLS1, PLXNB2, PMF1, PMVK, PNN, PNP, PNPLA6, POGZ, POLD1, POLDIP3, POLE, POLR1A, POLR1C, POLR1G, POLR2A,
POLR2B, POLR2C, POLR2D, POLR2E, POLR2H, POLR3C, POTEE, PPA1, PPIA, PPIB, PPID, PPIG, PPIH, PPIL1, PPL, PPM1A, PPM1B, PPP1CA, PPP1CB, PPP1R10, PPP1R7, PPP1R9B, PPP2CA, PPP2R1A, PPP2R1B,
PPP2R2A, PPP4R3A, PPP5C, PPT1, PRAF2, PRDX1, PRDX2, PRDX3, PRDX6, PRKAA1, PRKAB1, PRKAG1, PRKAR2A, PRKCA, PRKCD, PRKDC, PRMT5, PRNP, PRPF19, PRPF3, PRPF31, PRPF4, PRPF40A, PRPF6, PRPF8,
PRPS2, PRRC1, PRRC2C, PSAP, PSEN1, PSMA1, PSMA3, PSMA4, PSMA5, PSMA6, PSMA7, PSMB1, PSMB2, PSMB6, PSMC1, PSMC2, PSMC3, PSMC4, PSMC5, PSMC6, PSMD1, PSMD11, PSMD12, PSMD13, PSMD2,
PSMD3, PSMD9, PSME3, PSPC1, PTBP1, PTBP3, PTCD3, PTER, PTGES2, PTGES3, PTGFRN, PTK2, PTK2B, PTP4A1, PTPN1, PTPN11, PTPN23, PTPN6, PTPN9, PUF60, PUM1, PUM2, PURA, PWP1, PYCR1,
PYGB, QARS, QKI, RAB10, RAB11A, RAB11B, RAB13, RAB14, RAB15, RAB17, RAB18, RAB19, RAB1A, RAB1B, RAB20, RAB21, RAB23, RAB25, RAB2A, RAB33B, RAB35, RAB3GAP1, RAB3GAP2, RAB43, RAB5A,
RAB5B, RAB5C, RAB6A, RAB7A, RAB8A, RAB9A, RABAC1, RABEP1, RABL2A, RABL3, RABL6, RAC1, RAC2, RACGAP1, RACK1, RAD18, RAD21, RAD50, RAE1, RALA, RALB, RALY, RAN, RANBP1, RANBP17,
RANBP2, RANGAP1, RAP1A, RAP1B, RAP1GDS1, RAP2B, RAPGEF4, RARS1, RARS2, RASL11A, RAVER1, RB1, RBBP5, RBBP7, RBM10, RBM14, RBM15, RBM17, RBM19, RBM25, RBM26, RBM27, RBM3, RBM39, RBM4,
RBM42, RBM45, RBMX, RBX1, RCC1, RCC2, RCOR1, RDX, RECQL, REPS1, RFC2, RFC3, RFC4, RFC5, RHEB, RHOA, RHOC, RHOF, RHOG, RHOT1, RHOT2, RIC8A, RIF1, RIGI, RIMS1,
RIN1, RING1, RINT1, RIOK1, RMND1, RNF2, RNF8, ROCK1, ROCK2, RPA1, RPL10, RPL10A, RPL11, RPL12, RPL13, RPL13A, RPL14, RPL15, RPL17, RPL18, RPL18A, RPL19, RPL21, RPL22, RPL23,
RPL23A, RPL24, RPL26, RPL27A, RPL28, RPL3, RPL30, RPL31, RPL35, RPL36, RPL36A, RPL38, RPL4, RPL5, RPL6, RPL7, RPL7A, RPL8, RPLP0, RPN1, RPN2, RPRD1B, RPS10, RPS11, RPS12,
RPS13, RPS14, RPS15A, RPS16, RPS17, RPS18, RPS19, RPS2, RPS20, RPS21, RPS23, RPS24, RPS25, RPS26, RPS27, RPS28, RPS29, RPS3, RPS3A, RPS4X, RPS5, RPS6, RPS6KA1, RPS6KA3, RPS6KA4,
RPS6KA5, RPS6KB2, RPS7, RPS8, RPS9, RPSA, RRAS, RRAS2, RRP12, RSF1, RSL1D1, RSU1, RTCB, RTN3, RTRAF, RUFY1, RUVBL1, RUVBL2, S100A10, S100A4, S100A7, S100A8, S100A9, SACM1L, SAFB,
SAMHD1, SAP18, SAR1A, SAR1B, SARNP, SARS1, SART1, SART3, SCAMP1, SCAMP2, SCAMP3, SCAMP4, SCAP, SCARB2, SCCPDH, SCFD1, SCFD2, SCP2, SCRIB, SCYL1, SCYL2, SDCBP, SDF4, SDHA, SDHB,
SEC22B, SEC23A, SEC23B, SEC24C, SEC31A, SEC31B, SEC61A1, SEC61B, SEC61G, SEH1L, SEL1L, SELENBP1, SEPTIN10, SEPTIN11, SEPTIN14, SEPTIN2, SEPTIN5, SEPTIN6, SEPTIN8, SEPTIN9, SERBP1, SERPINB1, SERPINB6, SERPINH1, SET,
SETD3, SETX, SF1, SF3A1, SF3A3, SF3B1, SF3B2, SF3B3, SF3B4, SFPQ, SFT2D2, SFT2D3, SFXN1, SGK3, SGPL1, SGTA, SH2D3A, SH3BP1, SH3GL2, SH3GLB1, SH3GLB2, SH3KBP1, SHB, SHD, SHMT2,
SHOC2, SHROOM3, SIGMAR1, SIRPA, SKP1, SLC1A3, SLC25A1, SLC25A12, SLC25A24, SLC25A3, SLC25A33, SLC25A5, SLC2A1, SLC30A9, SLC6A1, SLIRP, SLK, SMAD2, SMAD4, SMARCA2, SMARCA5, SMARCAD1, SMARCB1, SMARCC1, SMARCC2,
SMARCD1, SMARCE1, SMC1A, SMC2, SMC3, SMC4, SMCHD1, SMG1, SMN2, SNAP23, SNAP25, SNAP29, SNAPIN, SND1, SNF8, SNPH, SNRNP200, SNRNP40, SNRNP70, SNRPA1, SNRPB2, SNRPD1, SNRPD2, SNRPD3, SNRPF,
SNTB2, SNU13, SNUPN, SNW1, SNX1, SNX12, SNX13, SNX14, SNX15, SNX17, SNX2, SNX27, SNX3, SNX4, SNX5, SNX6, SNX7, SNX8, SNX9, SON, SORBS1, SOX15, SPATS2L, SPC25, SPECC1L,
SPTAN1, SPTBN1, SQOR, SQSTM1, SRI, SRM, SRP14, SRP19, SRP54, SRP68, SRP72, SRP9, SRPK1, SRPRB, SRRM1, SRRM2, SRSF1, SRSF11, SRSF2, SRSF3, SRSF4, SRSF5, SRSF6, SRSF7, SRSF9,
SSBP1, SSR3, SSRP1, ST13P4, STAG1, STAM, STAMBPL1, STARD10, STARD5, STARD7, STAT1, STAT3, STAT5A, STAT5B, STAT6, STEAP3, STIP1, STK38, STK39, STMN1, STOM, STOML2, STON2, STRAP, STRN3,
STX12, STX16, STX17, STX18, STX1A, STX1B, STX3, STX4, STX5, STX7, STXBP1, STXBP2, STXBP3, STXBP5, SUB1, SUGT1, SUPT16H, SUPV3L1, SURF4, SWAP70, SYK, SYMPK, SYNCRIP, SYNE1, SYNE2,
SYNJ2BP, SYP, SYT2, TAF12, TAF15, TAF9, TAGLN2, TALDO1, TAOK1, TAOK3, TAP1, TAP2, TARDBP, TARS1, TBC1D1, TBC1D10B, TBC1D15, TBC1D17, TBC1D4, TBC1D9B, TBL1XR1, TCERG1, TCP1, TDRD5, TEC,
TELO2, TFAM, TFRC, TGFBRAP1, THOC1, THOC2, THRAP3, THY1, TIA1, TIAL1, TJP1, TJP2, TKFC, TLN1, TLN2, TM9SF1, TMED1, TMED10, TMEM109, TMEM214, TMEM33, TMOD2, TMOD3, TMPO, TNFAIP8,
TNK1, TNPO1, TOM1, TOMM34, TOP1, TOP2A, TOP2B, TOX4, TP53, TP53BP2, TP53I3, TPBG, TPD52, TPD52L2, TPM3, TPP1, TPR, TPT1, TPX2, TRA2A, TRA2B, TRAP1, TRAPPC3, TRAPPC4, TRAPPC5,
TRIM24, TRIM28, TRIM29, TRIM55, TRIP12, TRIP13, TRMT112, TRRAP, TRUB1, TSC1, TSG101, TSLIG3B, TSPAN8, TTC19, TTC39B, TTC9C, TTI1, TTK, TTLL12, TUBA3E, TUBA4A, TUBB, TUBB1, TUBB3, TUBB4B,
TUBB6, TUBG1, TUBGCP2, TUBGCP3, TUFM, TWF1, TXLNA, TXLNG, TXN, TYMS, U2AF1, U2AF2, U2SURP, UBA1, UBA5, UBAP2L, UBC, UBD, UBE2I, UBE2M, UBE2N, UBE2NL, UBE2O, UBE2Q1, UBL4A,
UBL5, UBQLN1, UBQLN2, UBR4, UBXN1, UCHL3, UCHL5, UCK2, UHRF1, ULK3, UNC45A, UNC93B1, UPF1, UPF2, UQCRC1, UQCRC2, UQCRH, URGCP, USE1, USH1C, USO1, USP10, USP39, USP48, USP8,
USP9X, UTP14A, UTP18, VAC14, VAMP3, VAMP7, VAMP8, VAPA, VAPB, VARS1, VASN, VASP, VAV2, VCAM1, VCL, VCP, VDAC1, VDAC2, VDAC3, VIM, VIPAS39, VPS11, VPS16, VPS18, VPS25,
VPS26A, VPS28, VPS29, VPS33A, VPS33B, VPS35, VPS36, VPS37B, VPS39, VPS45, VPS4A, VPS4B, VPS51, VPS52, VRK1, VSNL1, VTA1, VTI1A, VTN, WAPL, WASF2, WASH2P, WASHC2A, WASHC2C, WASHC3,
WASHC4, WASHC5, WASL, WDFY1, WDFY3, WDR11, WDR18, WDR33, WDR36, WDR5, WIZ, WLS, WNK1, XPO1, XPO4, XPO5, XPO6, XPO7, XPOT, XRCC5, XRCC6, XRN2, YARS1, YBX1, YBX3,
YES1, YIF1A, YKT6, YTHDC2, YTHDF2, YWHAB, YWHAE, YWHAG, YWHAZ, YY1, ZC3H15, ZC3HAV1, ZCCHC8, ZFPL1, ZFYVE1, ZNF326, ZNF638, ZW10, ZWILCH, ZWINT, ZYX
